# erythromelalgia

Organism: Mus musculus
Source: Alliance of Genome Resources disease annotations
Evidence codes: IEA electronic annotation

A neuropathy that is characterized by intense, burning pain of affected extremities, severe redness and increased skin temperature.

Associated genes (1):
- Scn9a (sodium channel, voltage-gated, type IX, alpha): implicated via orthology, IEA based on SCN9A (Hsa)

Identifier: DOID:9240
Synonyms: erythermalgia; erythromelalgias
Parent terms: is a peripheral vascular disease; is a neuropathy
